microRNA set: Golgi Associated Vesicle Biogenesis
Species: Homo sapiens
Database: miEAA, miRPathDB Reactome mature

microRNAs (11):
- hsa-miR-1-3p
- hsa-miR-1282
- hsa-miR-130a-3p
- hsa-miR-155-5p
- hsa-miR-301a-3p
- hsa-miR-302b-5p
- hsa-miR-302d-5p
- hsa-miR-320c
- hsa-miR-5004-3p
- hsa-miR-652-3p
- hsa-miR-99a-3p
